Organism: Caenorhabditis elegans
Source: WormEnrichr library KEGG 2019
Set type: genes taking part in a curated pathway

Genes (26):
- ZC434.8 (putative arginine kinase ZC434.8)
- got-1.2 (Aspartate aminotransferase, cytoplasmic)
- phy-2 (Prolyl 4-hydroxylase subunit alpha-2)
- odc-1 (Ornithine decarboxylase)
- F46H5.3 (putative arginine kinase F46H5.3)
- spds-1 (PABS domain-containing protein)
- got-2.1 (Aspartate aminotransferase)
- alh-13 (Glutamate 5-kinase)
- alh-6 (Aldehyde dehydrogenase domain-containing protein;L-glutamate gamma-semialdehyde dehydrogenase)
- alh-9 (Putative aldehyde dehydrogenase family 7 member A1 homolog)
- W10C8.5 (arginine kinase)
- dpy-18 (Prolyl 4-hydroxylase subunit alpha-1)
- alh-4 (Aldehyde dehydrogenase)
- pycr-4 (Putative pyrroline-5-carboxylate reductase 4)
- alh-5 (Aldehyde dehydrogenase)
- smd-1 (S-adenosylmethionine decarboxylase beta chain)
- argk-1 (arginine kinase)
- oatr-1 (putative ornithine aminotransferase, mitochondrial)
- alh-2 (Aldehyde dehydrogenase domain-containing protein)
- prdh-1 (Proline dehydrogenase 1, mitochondrial)
- pycr-1 (Pyrroline-5-carboxylate reductase)
- alh-1 (Aldehyde dehydrogenase domain-containing protein;aldehyde dehydrogenase (NAD(+)))
- daao-1 (D-amino-acid oxidase)
- alh-12 (Aldehyde dehydrogenase domain-containing protein)
- alh-11 (Aldehyde dehydrogenase domain-containing protein)
- got-2.2 (Aspartate aminotransferase)

Gene list: Arginine and proline metabolism
